Relations of Homo sapiens PDE3B in curated interaction databases, through Pathway Commons

PDE3B interacts with AKT1 (BioGRID/HPRD) [PMID 10454575, 33961781]; AKT3 (BioGRID) [PMID 33961781]; AMHR2 (BioGRID) [PMID 33961781]; ANKRA2 (BioGRID) [PMID 22649097]; ATP2A1 (BioGRID) [PMID 34079125]; BCAP31 (BioGRID) [PMID 34079125]; C3orf52 (BioGRID) [PMID 33961781]; CD79B (IntAct/BioGRID) [PMID 28514442, 33961781]; CDC42 (BioGRID) [PMID 31871319]; CHRNA9 (IntAct/BioGRID) [PMID 26186194, 28514442]; CKAP4 (BioGRID) [PMID 34079125]; CLEC14A (BioGRID) [PMID 33961781]; CXADR (BioGRID) [PMID 34079125]; CYP19A1 (BioGRID) [PMID 33961781]; CYP2C9 (BioGRID) [PMID 34079125]; DERL1 (BioGRID) [PMID 34079125]; DHFR2 (BioGRID) [PMID 34079125]; DNAJC1 (BioGRID) [PMID 33957083]; DNAJC16 (BioGRID) [PMID 33957083]; DNAJC25 (BioGRID) [PMID 33957083]; EDAR (BioGRID) [PMID 33961781]; EGLN3 (BioGRID) [PMID 26972000]; EMD (BioGRID) [PMID 34079125]; ENTREP1 (BioGRID) [PMID 26186194, 33961781]; ENTREP3 (IntAct/BioGRID) [PMID 28514442].
PDE3B interacts with EVA1C (BioGRID) [PMID 26186194]; FKBP8 (BioGRID) [PMID 32877691]; GJD3 (BioGRID) [PMID 34079125]; GNAI1 (BioGRID) [PMID 26186194]; GRIN2A (BioGRID) [PMID 33961781]; HLA-DRB1 (IntAct/BioGRID) [PMID 28514442, 33961781]; HLA-DRB3 (BioGRID) [PMID 33961781]; HNRNPL (BioGRID) [PMID 28611215]; HPGDS (IntAct/BioGRID) [PMID 32296183]; HSD17B11 (BioGRID) [PMID 34079125]; HSD3B7 (BioGRID) [PMID 34079125]; IL17RA (BioGRID) [PMID 33961781]; IL17RC (IntAct/BioGRID) [PMID 28514442, 33961781]; IL9R (BioGRID) [PMID 26186194]; KCNA2 (BioGRID) [PMID 33961781]; KCNC4 (IntAct/BioGRID) [PMID 28514442, 33961781]; KCNMB3 (BioGRID) [PMID 33961781]; KCNS3 (IntAct/BioGRID) [PMID 28514442, 33961781]; LGR4 (BioGRID) [PMID 33961781]; LMAN1 (BioGRID) [PMID 34079125]; LMBR1L (BioGRID) [PMID 31073040]; LNPK (BioGRID) [PMID 34079125]; LNX1 (IntAct/BioGRID) [PMID 32296183]; LRP3 (BioGRID) [PMID 33961781]; LRRC59 (BioGRID) [PMID 34079125].
PDE3B interacts with LRRC8B (IntAct/BioGRID) [PMID 28514442, 33961781]; LRRTM1 (IntAct/BioGRID) [PMID 28514442, 33961781]; LRRTM2 (BioGRID) [PMID 26186194]; MARCHF4 (BioGRID) [PMID 32614325, 33961781]; NUP155 (BioGRID) [PMID 34079125]; OTULINL (BioGRID) [PMID 31056421]; PANX1 (BioGRID) [PMID 34079125]; PCDHAC2 (IntAct/BioGRID) [PMID 28514442, 33961781]; PCDHGC4 (BioGRID) [PMID 33961781]; PDE3A (BioGRID) [PMID 33961781]; PDGFRB (IntAct/BioGRID) [PMID 28514442]; PIGH (BioGRID) [PMID 33961781]; PIK3CG (IntAct) [PMID 21393242]; PIK3R6 (IntAct) [PMID 21393242]; PLEKHA4 (BioGRID) [PMID 31091453]; PRKACA (HPRD) [PMID 8626720]; PTPN1 (BioGRID) [PMID 32877691]; PXMP2 (BioGRID) [PMID 34079125]; RAB35 (BioGRID) [PMID 34079125]; RAB9A (BioGRID) [PMID 34079125]; RAC2 (BioGRID) [PMID 31871319]; RAPGEF3 (IntAct) [PMID 21393242]; REEP5 (BioGRID) [PMID 34079125]; RHOA (BioGRID) [PMID 31871319]; RHOC (BioGRID) [PMID 31871319].
PDE3B interacts with RHOG (BioGRID) [PMID 31871319]; RNF123 (BioGRID) [PMID 29676528]; RNF170 (IntAct/BioGRID) [PMID 28514442, 33961781]; RNF43 (BioGRID) [PMID 34702444]; RPN1 (BioGRID) [PMID 34079125]; RPN2 (BioGRID) [PMID 34079125]; SCAP (BioGRID) [PMID 33961781]; SEC61B (BioGRID) [PMID 32788342, 34079125]; SEC62 (BioGRID) [PMID 34079125]; SEC63 (BioGRID) [PMID 33957083]; SFN (IntAct) [PMID 36931259]; SLC30A2 (BioGRID) [PMID 33961781]; SLC39A4 (BioGRID) [PMID 26186194]; SLC8A3 (BioGRID) [PMID 26186194]; SRPRB (BioGRID) [PMID 26186194]; SSR1 (BioGRID) [PMID 34079125]; ST7 (BioGRID) [PMID 29395067]; STIM1 (BioGRID) [PMID 34079125]; SYNE3 (BioGRID) [PMID 34079125]; TCIRG1 (BioGRID) [PMID 33961781]; TEX264 (IntAct/BioGRID) [PMID 26186194, 28514442, 33961781]; TEX28 (IntAct/BioGRID) [PMID 28514442, 33961781]; TEX28P1 (IntAct/BioGRID) [PMID 28514442, 33961781]; TEX28P2 (IntAct/BioGRID) [PMID 28514442, 33961781]; TLR9 (BioGRID) [PMID 33961781].
PDE3B interacts with TMEM129 (BioGRID) [PMID 32614325]; TMEM59 (BioGRID) [PMID 26186194]; TMPO (BioGRID) [PMID 34079125]; TMPRSS3 (IntAct/BioGRID) [PMID 28514442, 33961781]; TMT1A (BioGRID) [PMID 34079125]; TTYH1 (BioGRID) [PMID 33961781]; VIRMA (BioGRID) [PMID 29507755]; YWHAB (HPRD) [PMID 12453887]; YWHAE (IntAct/BioGRID) [PMID 36931259]; YWHAG (IntAct/BioGRID) [PMID 36931259]; YWHAH (IntAct/BioGRID) [PMID 36931259]; YWHAQ (BioGRID) [PMID 22649097]; YWHAZ (BioGRID) [PMID 36931259]; ZDHHC12 (BioGRID) [PMID 33961781]; ZNRF4 (IntAct/BioGRID) [PMID 28514442, 32614325, 33961781]; ZRANB1 (BioGRID) [PMID 35944360].